Organism: Rattus norvegicus
Source: Gene Ontology annotations
Aspect: biological process
Evidence codes: IEA electronic annotation; ISO sequence orthology; ISS sequence or structural similarity

Genes annotated directly (5):
- Abhd17b (abhydrolase domain containing 17B, depalmitoylase): involved in, IEA; ISO
- App (amyloid beta precursor protein): involved in, ISO
- Fcgr2b (Fc gamma receptor 2B): involved in, ISO
- Homer1 (homer scaffold protein 1): involved in, ISS
- Vps35 (VPS35 retromer complex component): involved in, ISO

Further genes annotated to more specific terms (13):
- Apoe (apolipoprotein E)
- Cfl1 (cofilin 1)
- Erbb4 (erb-b2 receptor tyrosine kinase 4)
- Fyn (FYN proto-oncogene, Src family tyrosine kinase)
- Grin1 (glutamate ionotropic receptor NMDA type subunit 1)
- Grin2b (glutamate ionotropic receptor NMDA type subunit 2B)
- Grin3a (glutamate ionotropic receptor NMDA type subunit 3A)
- Ins2 (insulin 2)
- Nedd9 (neural precursor cell expressed, developmentally down-regulated 9)
- Pacsin1 (protein kinase C and casein kinase substrate in neurons 1)
- Prnp (prion protein)
- Zfp804a (zinc finger protein 804A)
- Zmynd8 (zinc finger, MYND-type containing 8)

GO term: regulation of dendritic spine maintenance
Any process that modulates the frequency, rate or extent of dendritic spine maintenance.
Identifier: GO:1902950
Parent terms: is a regulation of postsynapse organization; is a regulation of plasma membrane bounded cell projection organization
Regulates: regulates dendritic spine maintenance
Child terms with annotated genes: negative regulation of dendritic spine maintenance (7); positive regulation of dendritic spine maintenance (8)
